Organism: Homo sapiens
Source: ChEA3 tissue library, ovary
Content: genes co-expressed with the factor in samples of this tissue

Co-expressed genes (300):
PCDHA4 TMCC1P1 TOGARAM2 ZSCAN30 CLN5 CCDC125 MORC4 STK33 ZC3H11D RP3-499B10.3 SLC35E3 NEGR1 RP11-511I11.2 TRMT9B WDPCP TMEM45A INTU ASB3 SAG FAM228B RP11-473P24.2 RP11-597D13.7 CYSLTR1 RPAP2 SULT1B1
WHAMM ALG11 PRSS37 HNRNPA1P54 ASTN2 AC005086.1 RPS2P45 ART4 MIPOL1 BLOC1S6 RP11-162A12.3 ZNF382 CCDC122 NOPCHAP1 ADAM3B MTCO1P46 ADAMTSL3 RP11-335E14.1 FSIP2 CTC-344H19.6 HLA-DQA1 RPS6KA5 SUMO2P6 WIZP1 ZBTB8A
OPHN1 RP11-602M11.4 RBMXL2 GLULP5 RP11-93H10.1 RP11-48L13.1 FRK NUCLEOLINP2 FAM241A CEACAMP4 SIGLEC6 VDAC1P4 PSMC1P7 KPNA5 P2RX7 CD46P1 CCNJP1 OR2A3P OR11I1P HINFP HNRNPA1P5 RP11-1110J8.1 PRAMEF32P PRKAG3 RP11-344P13.3
ACTG1P17 TMEM212 CFAP92 CDNF RP11-32B5.2 AC004076.7 RP4-734P14.4 TGIF1P1 OR13A1 RP11-615I2.3 ASS1P10 ZNF445 SHMT1P1 HSPD1P5 MICD RP11-700P18.2 HLA-V TMEM192 XRCC2 SLC5A11 VPS35P1 FUT5 RSU1P2 SPDYE12 REXO1L3P
KIAA1328 MAGEB6 ZNF665 GABPB2 NAPB KRT18P62 KLHL34 BPIFB9P RP3-355L5.3 TRBV7-7 MS4A15 ORC4 RP11-566K19.12 RPL14P5 SEC14L3 MAB21L3 AC009060.1 CYB5R4 TMCO2 ZNF66 HMGN2P28 OR13I1P RPL7P40 HTR1DP1 ATXN3
RPS12P27 AC073551.1 ZNF280A ZNF417 GPR137C ZNF26 ZNF844 GOLGA8Q ADAM32 RP11-6L6.2 AQP4 ZNF397 GNRHR2 TBC1D8B NEDD4 ZNF8 MTRFR CDKL5 ZDHHC4P1 SSTR2 ATP9B METTL2B RP11-207F8.1 RPS2P4 UBTFL8
ABCC9 FAM221A AGO3 DPPA4 GAPDHP52 RP11-286H14.4 AQP6 PDZD9 RP11-540B6.2 OLA1P3 CYP3A5 PDZD7 ZDHHC15 CACNA1D RPL21P41 TMEM213 PLA2G4C CTD-3105H18.16 RP11-484L7.2 SCN7A XXBAC-B33L19.15 ZSCAN22 ODF2L LRTOMT PARN
REXO1L10P LRRC37A7P IGHVII-30-43 FRG2KP ZNF471 SPTLC3 PIWIL2 AC003080.4 GDPGP1 CCDC158 FAM9B YIPF4 LDHAL6CP RASEF FAM217A RP1-292B18.1 MYLK3 RP11-44M6.3 CTC-448F2.6 REXO1L1P KLRD1 DUSP19 FEM1AP2 C17orf78 ZNF506
L2HGDH AC098614.2 CACNA1A BOLA2P1 HELB B4GALNT2 RP11-288K12.1 CYB5R5 MTND5P17 ZNF708 ADAMTS4 MTCYBP16 ZNF519 FTO RP11-814E24.1 NECTIN4-AS1 RP11-584P21.4 PHB1P4 ZNF490 SLC38A6 ZNF70 AC092933.4 AL353898.1 TRIM72 GYG1P1
OR1S1 MYO18A KYNU NSRP1 ZBTB25 RP11-497H16.8 UBE3B AC004980.7 SOD2 RP11-153M7.3 STARD9 GTPBP10 NOL9 CTD-2544L4.1 C12orf76 ZNF37BP ABRAXAS1 DRAXIN NUPR1 MTO1 GS1-388B5.1 OR2Q1P MFRP GRPR RP11-10O17.1
STPG4 ZNF785 AL691477.1 ATP10B CHRNB4 MPV17L MPLKIP NDST3 ZNF585B PGBD4 ZNF674 FGF13 USHBP1 MTCYBP22 SEPTIN7P2 HLA-L RP11-229P13.2 ZNF891 CCT6B RP11-809H16.3 C4orf36 ZNF774 HHLA1 ZNF766 NPM1P11
ARMC10 EPB41L4A F2RL3 AC007347.1 CCDC144A RP5-882O7.4 KLRC4 TIMM21 CTD-2302E22.1 AC003989.4 SHISA9 SPINK9 SSC5D ACTR3BP2 USP49 RP11-747H7.1 LSAMP MROH7 CYP27C1 PDE12 POLR1HASP RP11-382D8.5 TMEM182 MS4A6A LRMDA

Transcription factor: ZKSCAN3 (zinc finger with KRAB and SCAN domains 3)
